# CARD9

Organism: Homo sapiens
Source: miEAA, NPInter mature

microRNAs (16):
hsa-miR-1306-3p, hsa-miR-15b-5p, hsa-miR-16-1-3p, hsa-miR-195-3p, hsa-miR-214-5p, hsa-miR-28-3p, hsa-miR-296-3p, hsa-miR-3184-3p, hsa-miR-370-3p, hsa-miR-423-5p, hsa-miR-424-5p, hsa-miR-490-3p, hsa-miR-497-3p, hsa-miR-503-3p, hsa-miR-665, hsa-miR-6893-3p
